Organism: Homo sapiens
Source: MSigDB 2026.2.Hs, BioCarta pathways

Members (11):
- ADCY1 (adenylate cyclase 1)
- ADRB2 (adrenoceptor beta 2)
- CFTR (CF transmembrane conductance regulator)
- EZR (ezrin)
- NHERF1 (NHERF family PDZ scaffold protein 1)
- PRKACB (protein kinase cAMP-activated catalytic subunit beta)
- PRKACG (protein kinase cAMP-activated catalytic subunit gamma)
- PRKAR1A (protein kinase cAMP-dependent type I regulatory subunit alpha)
- PRKAR1B (protein kinase cAMP-dependent type I regulatory subunit beta)
- PRKAR2A (protein kinase cAMP-dependent type II regulatory subunit alpha)
- PRKAR2B (protein kinase cAMP-dependent type II regulatory subunit beta)

Set: BIOCARTA_CFTR_PATHWAY
Cystic fibrosis transmembrane conductance regulator (CFTR) and beta 2 adrenergic receptor (b2AR) pathway. The defects in cAMP-regulated chloride channel CTFR are believed to be the major cause for cystic fibrosis. Regulation of CFTR protein by the surface receptor beta adrenergic receptor is mediated through the ezrin/radixin/moesin binding phosphoprotein 50 (EBP50), which binds both the C-termini CFTR and b2AR through their PDZ binding motifs. In the resting state, CFTR, b2AR, and EBP50 exist as a macromolecular complex on the apical surface of epithelial cells. Upon agonist activation of the b2AR, the adenulate cyclase is stimulated through the G protein pathway, leading to an increase in cAMP. The elevated concentration of cAMP activates PKA, which is anchored near CFTR via interaction with Ezrin. The phosphorylation of CFTR by PKA disrupts the complex and leads to compartmentalized and specific signaling of the channel.
